Organism: Mus musculus
Source: CellMarker 2.0
Tissue: Embryo
Condition: normal

Marker genes (6):
- Tbx20 (T-box 20): experiment (PMID 30787437)
- Ctnna3 (catenin alpha 3): experiment (PMID 30787437)
- Hcn4 (hyperpolarization-activated, cyclic nucleotide-gated K+ 4): experiment (PMID 30787437)
- Myocd (myocardin): experiment (PMID 30787437)
- Ryr2 (ryanodine receptor 2, cardiac): experiment (PMID 30787437)
- Myl2 (myosin, light polypeptide 2, regulatory, cardiac, slow): experiment (PMID 30787437)

Cell type: Cardiac-muscle-cell lineage, Embryo
Papers: The single-cell transcriptional landscape of mammalian organogenesis. Nature 2019 (PMID 30787437)
